GO term: U7 snRNA binding
Species: Macaca mulatta
Database: Gene Ontology annotations
Description: Binding to a U7 small nuclear RNA (U7 snRNA).
Identifier: GO:0071209
Parent terms: is a snRNA binding
Aspect: molecular function
Evidence codes: IBA biological aspect of ancestor; IEA electronic annotation

Genes annotated directly (2):
- LSM10 (LSM10, U7 small nuclear RNA associated): enables, IBA; IEA
- LSM11 (LSM11, U7 small nuclear RNA associated): enables, IBA; IEA
